Set: NCIH1781 LUNG
Species: Homo sapiens
Database: Enrichr library Cancer Cell Line Encyclopedia
Set type: genes highly expressed in a cancer cell line relative to other lines
Resource: https://portals.broadinstitute.org/ccle/home

Genes (117):
- CYP2B7P (cytochrome P450 family 2 subfamily B member 7, pseudogene)
- TRAPPC6B (trafficking protein particle complex subunit 6B)
- C14orf39 (chromosome 14 open reading frame 39)
- KCNQ3 (potassium voltage-gated channel subfamily Q member 3)
- NAPSA (napsin A aspartic peptidase)
- TPTE2P6 (TPTE2 pseudogene 6)
- FRK (fyn related Src family tyrosine kinase)
- CXCL17 (C-X-C motif chemokine ligand 17)
- OTULINL (OTU deubiquitinase with linear linkage specificity like)
- NFKBIA (NFKB inhibitor alpha)
- CALML5 (calmodulin like 5)
- PLEKHS1 (pleckstrin homology domain containing S1)
- ADGRV1 (adhesion G protein-coupled receptor V1)
- SFTA3 (surfactant associated 3)
- SYCE1 (synaptonemal complex central element protein 1)
- TRPM4 (transient receptor potential cation channel subfamily M member 4)
- FUT6 (fucosyltransferase 6)
- TMPRSS13 (transmembrane serine protease 13)
- SLC25A21 (solute carrier family 25 member 21)
- STX19 (syntaxin 19)
- HORMAD1 (HORMA domain containing 1)
- SNX6 (sorting nexin 6)
- MBIP (MAP3K12 binding inhibitory protein 1)
- NECTIN4 (nectin cell adhesion molecule 4)
- CCDC160 (coiled-coil domain containing 160)
- ODF4 (outer dense fiber of sperm tails 4)
- VTCN1 (V-set domain containing T cell activation inhibitor 1)
- GEMIN2 (gem nuclear organelle associated protein 2)
- SMIM5 (small integral membrane protein 5)
- ST6GALNAC1 (ST6 N-acetylgalactosaminide alpha-2,6-sialyltransferase 1)
- MAB21L4 (mab-21 like 4)
- PSMA6 (proteasome 20S subunit alpha 6)
- FAM177A1 (family with sequence similarity 177 member A1)
- ADGRF1 (adhesion G protein-coupled receptor F1)
- MFSD6L (major facilitator superfamily domain containing 6 like)
- MSMB (microseminoprotein beta)
- PLEKHG4B (pleckstrin homology and RhoGEF domain containing G4B)
- RND1 (Rho family GTPase 1)
- B3GNT7 (UDP-GlcNAc:betaGal beta-1,3-N-acetylglucosaminyltransferase 7)
- SELE (selectin E)
- HMGB3P1 (high mobility group box 3 pseudogene 1)
- FLVCR2 (FLVCR choline and putative heme transporter 2)
- C4BPB (complement component 4 binding protein beta)
- CMAHP (cytidine monophospho-N-acetylneuraminic acid hydroxylase, pseudogene)
- STEAP4 (STEAP4 metalloreductase)
- TMEM150A (transmembrane protein 150A)
- MANBA (mannosidase beta)
- ACADL (acyl-CoA dehydrogenase long chain)
- GTF2A1 (general transcription factor IIA subunit 1)
- KRT78 (keratin 78)
- GK5 (glycerol kinase 5)
- ZNF90 (zinc finger protein 90)
- AGR3 (anterior gradient 3, protein disulphide isomerase family member)
- ARHGEF26-AS1 (ARHGEF26 antisense RNA 1)
- KRT4 (keratin 4)
- LOC100129794
- PLSCR2 (phospholipid scramblase 2)
- BRMS1L (BRMS1 like transcriptional repressor)
- NKX2-1 (NK2 homeobox 1)
- SPRING1 (SREBF pathway regulator in golgi 1)
- CAPN13 (calpain 13)
- FBXO28 (F-box protein 28)
- PNN (pinin, desmosome associated protein)
- PRORP (protein only RNase P catalytic subunit)
- TTC39B (tetratricopeptide repeat domain 39B)
- C21orf91-OT1 (C21orf91 overlapping transcript 1)
- MIPOL1 (mirror-image polydactyly 1)
- PAX9 (paired box 9)
- ATP13A4 (ATPase 13A4)
- CPNE4 (copine 4)
- RNASE1 (ribonuclease A family member 1, pancreatic)
- ZNF117 (zinc finger protein 117)
- STK31 (serine/threonine kinase 31)
- BLZF1 (basic leucine zipper nuclear factor 1)
- LRRC4 (leucine rich repeat containing 4)
- LOC100505989
- SPTSSA (serine palmitoyltransferase small subunit A)
- GSDMC (gasdermin C)
- EAPP (E2F associated phosphoprotein)
- ILDR1 (immunoglobulin like domain containing receptor 1)
- LOC389023
- PDSS2 (decaprenyl diphosphate synthase subunit 2)
- COMMD5 (COMM domain containing 5)
- LOC100652860
- LOC100499466
- SIX4 (SIX homeobox 4)
- LRRC31 (leucine rich repeat containing 31)
- BPIFB1 (BPI fold containing family B member 1)
- ACKR2 (atypical chemokine receptor 2)
- RGS7BP (regulator of G protein signaling 7 binding protein)
- SRP54 (signal recognition particle 54)
- GRHL1 (grainyhead like transcription factor 1)
- SLC60A1 (solute carrier family 60 member 1)
- DNM3 (dynamin 3)
- SYT16 (synaptotagmin 16)
- CLIC6 (CLIC family member 6)
- XKRX (XK related X-linked)
- LOC100289251
- KCNJ1 (potassium inwardly rectifying channel subfamily J member 1)
- LOC100505794
- ENTREP1 (endosomal transmembrane epsin interactor 1)
- KIAA1210 (KIAA1210)
- SLC34A2 (solute carrier family 34 member 2)
- CDH5 (cadherin 5)
- KLRF1 (killer cell lectin like receptor F1)
- STK32A (serine/threonine kinase 32A)
- TSNARE1 (t-SNARE domain containing 1)
- RALGAPA1 (Ral GTPase activating protein catalytic subunit alpha 1)
- ZNF626 (zinc finger protein 626)
- ADGRF5 (adhesion G protein-coupled receptor F5)
- GDPD3 (glycerophosphodiester phosphodiesterase domain containing 3)
- PPP2R3C (protein phosphatase 2 regulatory subunit B''gamma)
- BAZ1A (bromodomain adjacent to zinc finger domain 1A)
- TDRD10 (tudor domain containing 10)
- ZNF718 (zinc finger protein 718)
- PADI2 (peptidyl arginine deiminase 2)
- MUC4 (mucin 4, cell surface associated)
